Organism: Xenopus tropicalis
Source: Gene Ontology annotations
Aspect: biological process
Evidence codes: IEA electronic annotation

Genes annotated directly (2):
- drd2 (dopamine receptor D2): acts upstream of or within, IEA
- rapgef4 (Rap guanine nucleotide exchange factor 4): acts upstream of or within, IEA

Further genes annotated to more specific terms (85):
- syt10 (synaptotagmin 10)
- chga (chromogranin A)
- cbarp (CACN subunit beta associated regulatory protein)
- rala (v-ral simian leukemia viral oncogene homolog A (ras related))
- syt8 (synaptotagmin 8)
- syt17 (synaptotagmin 17)
- il1rapl1 (interleukin 1 receptor accessory protein like 1)
- kiss1r (KISS1 receptor)
- crh.2 (corticotropin releasing hormone gene 2)
- cask (calcium/calmodulin-dependent serine protein kinase (MAGUK family))
- sergef
- septin5 (septin 5)
- gcg (glucagon)
- cadps
- LOC101733670
- LOC100497338 (synaptotagmin-1)
- npvf (neuropeptide VF precursor)
- syt13 (synaptotagmin 13)
- syt15 (synaptotagmin 15)
- cacna1s (calcium channel, voltage-dependent, L type, alpha 1S subunit)
- scg5 (secretogranin V)
- tfap2b (transcription factor AP-2 beta)
- sstr5 (somatostatin receptor 5)
- rims3 (regulating synaptic membrane exocytosis 3)
- cacna1c (calcium channel, voltage-dependent, L type, alpha 1C subunit)
- cadps2
- uqcc2 (ubiquinol-cytochrome c reductase complex assembly factor 2)
- gck (glucokinase (hexokinase 4))
- syt5 (synaptotagmin 5)
- rph3a (rabphilin 3A)
- pofut4 (protein O-fucosyltransferase 4)
- rims1 (regulating synaptic membrane exocytosis 1)
- rab3d (RAB3D, member RAS oncogene family)
- syt1 (synaptotagmin 1)
- rab33b (RAB33B, member RAS oncogene family)
- rhbdf2 (rhomboid 5 homolog 2)
- c2cd2l (C2CD2-like)
- stxbp1 (syntaxin binding protein 1)
- rims2 (regulating synaptic membrane exocytosis 2)
- syt6 (synaptotagmin 6)
- htr1a (5-hydroxytryptamine (serotonin) receptor 1A, G protein-coupled)
- mctp1 (multiple C2 domains, transmembrane 1)
- LOC100496796 (synaptotagmin-4)
- adcy8 (adenylate cyclase 8 (brain))
- fmr1 (fragile X messenger ribonucleoprotein 1)
- doc2a (double C2 domain alpha)
- drd4 (dopamine receptor D4)
- cacna1f (calcium channel, voltage-dependent, L type, alpha 1F subunit)
- doc2b (double C2-like domains, beta)
- dtnbp1 (dystrobrevin binding protein 1)
- syt9 (synaptotagmin 9)
- golph3l (golgi phosphoprotein 3-like)
- snca (synuclein alpha)
- syt4 (synaptotagmin 4)
- slc38a2 (solute carrier family 38 member 2)
- gip (gastric inhibitory polypeptide)
- baiap3 (BAI1-associated protein 3)
- rap1b (RAP1B, member of RAS oncogene family)
- crh (corticotropin releasing hormone)
- syt2 (synaptotagmin 2)
- foxo1 (forkhead box O1)
- ferry3 (FERRY endosomal RAB5 effector complex subunit 3)
- syt7 (synaptotagmin 7)
- hcrt (hypocretin (orexin) neuropeptide precursor)
- septin4 (septin 4)
- rab28 (RAB28, member RAS oncogene family)
- sv2b (synaptic vesicle glycoprotein 2B)
- septin5.2 (septin 5 gene 2)
- syt12 (synaptotagmin 12)
- atp13a2 (ATPase cation transporting 13A2)
- rhbdf1 (rhomboid 5 homolog 1)
- rph3al (rabphilin 3A like (without C2 domains))
- mctp2 (multiple C2 domains, transmembrane 2)
- crhbp (corticotropin releasing hormone binding protein)
- rab26 (RAB26, member RAS oncogene family)
- selenot (selenoprotein T)
- pofut3 (protein O-fucosyltransferase 3)
- rab2b (rab2b, member RAS oncogene family)
- rfx3 (regulatory factor X3)
- LOC100498032 (somatostatin receptor type 2)
- kissr2 (G protein-coupled receptor 54)
- sv2c (synaptic vesicle glycoprotein 2C)
- syt3 (synaptotagmin 3)
- syt11 (synaptotagmin 11)
- rap1a (RAP1A, member of RAS oncogene family)

GO term: regulation of secretion by cell
Any process that modulates the frequency, rate or extent of secretion by cell.
Identifier: GO:1903530
Synonyms: regulation of cellular secretion
Parent terms: is a regulation of cellular process; is a regulation of secretion
Regulates: regulates secretion by cell
Child terms with annotated genes: regulation of glutamate secretion (1); regulation of exocytosis (50); regulation of hormone secretion (23); regulation of neurotransmitter secretion (21); regulation of catecholamine secretion (4); regulation of protein secretion (20); negative regulation of secretion by cell (14); positive regulation of secretion by cell (25)
